TULP2 (Homo sapiens): relations recorded in curated interaction databases

TULP2 interacts with AMER1 (IntAct/BioGRID) [PMID 28514442, 33961781]; BARD1 (BioGRID) [PMID 22990118]; BRCA1 (BioGRID) [PMID 22990118]; BRIP1 (IntAct/BioGRID) [PMID 28514442, 33961781]; CDC73 (IntAct/BioGRID) [PMID 28514442, 33961781]; CTR9 (IntAct/BioGRID) [PMID 28514442, 33961781]; DDAH2 (BioGRID) [PMID 33961781]; ELAVL1 (BioGRID) [PMID 19322201]; ESPL1 (IntAct/BioGRID) [PMID 28514442, 33961781]; EWSR1 (IntAct/BioGRID/HPRD) [PMID 16189514]; HDAC6 (IntAct/BioGRID) [PMID 28514442, 33961781]; HSPD1 (BioGRID) [PMID 33961781]; IFT122 (IntAct/BioGRID) [PMID 28514442, 33961781]; IFT140 (IntAct/BioGRID) [PMID 28514442, 33961781]; IQGAP3 (IntAct/BioGRID) [PMID 28514442]; KIF1B (IntAct/BioGRID) [PMID 28514442]; LEO1 (IntAct/BioGRID) [PMID 28514442, 33961781]; LONP1 (BioGRID) [PMID 33961781]; MAPK8IP2 (IntAct/BioGRID) [PMID 28514442, 33961781]; MEOX2 (IntAct/BioGRID/HPRD) [PMID 16189514]; MOCOS (IntAct/BioGRID) [PMID 28514442, 33961781]; MTUS2 (BioGRID) [PMID 21516116]; MYO5C (IntAct/BioGRID) [PMID 28514442, 33961781]; NSMCE4A (IntAct/BioGRID) [PMID 28514442, 33961781]; PAF1 (IntAct/BioGRID) [PMID 28514442, 33961781].
TULP2 interacts with POLA2 (IntAct/BioGRID) [PMID 28514442, 33961781]; POLE2 (BioGRID) [PMID 33961781]; SAV1 (IntAct/BioGRID) [PMID 28514442, 33961781]; SIK2 (IntAct/BioGRID) [PMID 28514442, 33961781]; SRPK1 (IntAct) [PMID 23602568]; TRIM32 (IntAct/BioGRID) [PMID 28514442, 33961781]; TSSC4 (IntAct/BioGRID) [PMID 28514442]; TUBA4A (IntAct/BioGRID) [PMID 28514442, 33961781]; TUBB3 (BioGRID) [PMID 33961781]; WDR19 (IntAct/BioGRID) [PMID 28514442, 33961781]; WDR35 (IntAct/BioGRID) [PMID 28514442, 33961781]; ZNHIT2 (IntAct/BioGRID) [PMID 28514442, 33961781]; ZSWIM8 (IntAct/BioGRID) [PMID 28514442, 33961781].